GO term: protein carboxyl O-methyltransferase activity
Species: Macaca mulatta
Database: Gene Ontology annotations
Description: Catalysis of the transfer of a methyl group to a carboxyl group on a protein.
Identifier: GO:0051998
Synonyms: protein carboxyl methyltransferase activity
Parent terms: is a protein methyltransferase activity; is a carboxyl-O-methyltransferase activity
Child terms with annotated genes: protein C-terminal carboxyl O-methyltransferase activity (2); protein-L-isoaspartate (D-aspartate) O-methyltransferase activity (4); protein-glutamate O-methyltransferase activity (1)
Aspect: molecular function
Evidence codes: IEA electronic annotation

Genes annotated directly (2):
- F7BNB2: enables, IEA
- DCPH1 (damage control phosphatase 1): enables, IEA

Further genes annotated to more specific terms (6):
- A0A5F8AD37
- ICMT (isoprenylcysteine carboxyl methyltransferase)
- LCMT1 (leucine carboxyl methyltransferase 1)
- PCMT1 (protein-L-isoaspartate (D-aspartate) O-methyltransferase)
- PCMTD1 (protein-L-isoaspartate (D-aspartate) O-methyltransferase domain containing 1)
- PCMTD2 (protein-L-isoaspartate (D-aspartate) O-methyltransferase domain containing 2)
